triokinase activity
Schizosaccharomyces pombe, Gene Ontology annotations

Catalysis of the reaction: D-glyceraldehyde + ATP = D-glyceraldehyde 3-phosphate + ADP + 2 H+.

Identifier: GO:0050354
Parent terms: is a kinase activity; is a phosphotransferase activity, alcohol group as acceptor
Aspect: molecular function
Evidence codes: IEA electronic annotation

Genes annotated directly (2):
- dak1 (dihydroxyacetone kinase Dak1): enables, IEA
- dak2 (dihydroxyacetone kinase Dak2): enables, IEA
